PMC3020075__F1
Homo sapiens, Harmonizome dataset PFOCR Pathway Figure Associations 2024

GPC5 Gene and Its Related Pathways in Lung Cancer (Pathway Figure Optical Character Recognition, )

Study: PMC3020075
Link: https://pfocr.wikipathways.org/figures/PMC3020075__F1.html
Set type: pathway
Association: protein-pathway associations extracted from figures in published literature
Measurement: association by literature curation

Genes (7):
APC, CTNNB1, GPC5, GRB2, LRP5, LRP6, SUFU
